Organism: Candida parapsilosis CDC317
Source: Gene Ontology annotations
Aspect: biological process
Evidence codes: IEA electronic annotation

Genes annotated directly: acts upstream of or within, IEA (8):
ACT1 ASF1 CPAR2_105280 CPAR2_106020 CPAR2_107490 CPAR2_303230 CPAR2_402210 HIR1

Further genes annotated to more specific terms (32):
- HST2 (histone deacetylase)
- RPD31 (histone deacetylase)
- RRP6 (exosome nuclease subunit)
- RAD6 (E2 ubiquitin-conjugating protein)
- SPT5 (transcription elongation factor)
- SIN3 (transcriptional regulator)
- CPAR2_102190 (uncharacterized protein)
- HOS2 (histone deacetylase)
- CPAR2_803900 (uncharacterized protein)
- CPAR2_502530 (transcription elongation factor)
- HST3 (NAD-dependent histone deacetylase)
- ESA1 (NuA4 histone acetyltransferase complex catalytic subunit)
- HHO1 (histone)
- CPAR2_502540 (uncharacterized protein)
- GCN5 (histone acetyltransferase)
- CPAR2_109360 (DNA-directed RNA polymerase II subunit RPB2)
- CPAR2_108750 (chromatin-remodeling ATPase)
- CPAR2_601400 (deubiquitination module subunit)
- POB3 (FACT complex subunit)
- CDC68 (chromatin-remodeling protein)
- YDJ1 (type I HSP40 co-chaperone)
- POL2 (DNA polymerase epsilon catalytic subunit)
- BDF1 (chromatin-binding protein)
- HHT2 (histone)
- CPAR2_207660 (uncharacterized protein)
- HSP90 (Hsp90 family chaperone)
- HDA1 (histone deacetylase)
- CPAR2_406860 (uncharacterized protein)
- SPT6 (chromatin-remodeling histone chaperone)
- SNF2 (SWI/SNF catalytic subunit)
- ASH2 (Ash2p)
- HHT21 (Hht21p)

GO term: chromatin remodeling
A dynamic process of chromatin reorganization resulting in changes to chromatin structure. These changes allow DNA metabolic processes such as transcriptional regulation, DNA recombination, DNA repair, and DNA replication.
Identifier: GO:0006338
Synonyms: chromatin modeling; chromatin modelling; chromatin remodelling
Parent terms: is a chromatin organization
Child terms with annotated genes: nucleosome organization (5); epigenetic regulation of gene expression (25); transcription elongation-coupled chromatin remodeling (3); DNA repair-dependent chromatin remodeling (2)
